Organism: Mus musculus
Source: Alliance of Genome Resources curated wild-type expression
Aspect: anatomical structure

Genes expressed here (1):
- Epha5 (Eph receptor A5): (TS28, knock-in reporter) PMID:19326470

Structure: posterior amygdaloid nucleus
Identifier: EMAPA:35694
Parent terms: is a amygdaloid nucleus; part of amygdala
